Organism: Canis lupus familiaris
Source: miRDB v6.0
Method: targets predicted by MirTarget, scored from 50 to 100; a score above 80 is most likely real

Predicted targets, score 80 to 90 (53):
ELMOD1 PPFIA1 KIAA1217 TOB2 SGPP1 POGZ GABRA3 AHCYL2 SLC6A1 MAP2K1 PDGFRA ACP5 KLHL4 SDK1 UBP1 SMIM15 RRAS RASGEF1C ZSWIM7 FUT8 TANC2 CPLX2 CDH9 TSN ITCH
TFCP2L1 YKT6 TMEM255A ZNF385D TTC19 STRN3 METAP1 PLAG1 SAR1A ASIC2 GMFB INPP5K LHX2 MGAT4A GPATCH2L CTNND2 STK10 BLTP2 JADE2 LMAN1 ZNF644 CDH13 HNF1A FLOT2 TAF5
SHKBP1 ZNF281 HS1BP3

Predicted targets, score 90 to 100 (27):
- SCN2B (sodium voltage-gated channel beta subunit 2)
- HCN3 (hyperpolarization activated cyclic nucleotide gated potassium channel 3)
- PNOC (prepronociceptin)
- SATB2 (SATB homeobox 2)
- CUEDC1 (CUE domain containing 1)
- SNTB2 (syntrophin beta 2)
- CAMTA1 (calmodulin binding transcription activator 1)
- MDM4 (MDM4 regulator of p53)
- NAV3 (neuron navigator 3)
- PACS1 (phosphofurin acidic cluster sorting protein 1)
- PKP4 (plakophilin 4)
- FAM76A (family with sequence similarity 76 member A)
- LEF1 (lymphoid enhancer binding factor 1)
- VAT1 (vesicle amine transport 1)
- RAB43 (RAB43, member RAS oncogene family)
- ASCL1 (achaete-scute family bHLH transcription factor 1)
- F2RL2 (coagulation factor II thrombin receptor like 2)
- MTCL2 (microtubule crosslinking factor 2)
- MET (MET proto-oncogene, receptor tyrosine kinase)
- ACSM5 (acyl-CoA synthetase medium chain family member 5)
- FKBP1B (FKBP prolyl isomerase 1B)
- ATP2B4 (ATPase plasma membrane Ca2+ transporting 4)
- NAV1 (neuron navigator 1)
- NUMBL (NUMB like endocytic adaptor protein)
- UCN2 (urocortin 2)
- IQGAP3 (IQ motif containing GTPase activating protein 3)
- FGD6 (FYVE, RhoGEF and PH domain containing 6)

Transcript models since retired from RefSeq, score 80 or more (143):
- XM_003435468
- XM_003435469
- XM_005615393
- XM_005615394
- XM_005615681
- XM_005617055
- XM_005618871
- XM_005618872
- XM_005618873
- XM_005619188
- XM_005620964
- XM_005621146
- XM_005621479
- XM_005621481
- XM_005621483
- XM_005621942
- XM_005621945
- XM_005621948
- XM_005622275
- XM_005622733
- XM_005622734
- XM_005623186
- XM_005623187
- XM_005623188
- XM_005623190
- XM_005623191
- XM_005623192
- XM_005623193
- XM_005623195
- XM_005623196
- XM_005623729
- XM_005624234
- XM_005624236
- XM_005624237
- XM_005624238
- XM_005624945
- XM_005625596
- XM_005626063
- XM_005626549
- XM_005627034
- XM_005627035
- XM_005627037
- XM_005627039
- XM_005627424
- XM_005627425
- XM_005627795
- XM_005628337
- XM_005628338
- XM_005629178
- XM_005630146
- XM_005631051
- XM_005631052
- XM_005632085
- XM_005632845
- XM_005637280
- XM_005638154
- XM_005639502
- XM_005640148
- XM_005640199
- XM_005640927
- XM_005641699
- XM_014106742
- XM_014106957
- XM_014107005
- XM_014108453
- XM_014109277
- XM_014109749
- XM_014109892
- XM_014110036
- XM_014110418
- XM_014110482
- XM_014111107
- XM_014111109
- XM_014111221
- XM_014111894
- XM_014111895
- XM_014111896
- XM_014111897
- XM_014111898
- XM_014112623
- XM_014113221
- XM_014113452
- XM_014113453
- XM_014113891
- XM_014113893
- XM_014113895
- XM_014114417
- XM_014114845
- XM_014114847
- XM_014115654
- XM_014115655
- XM_014115656
- XM_014116116
- XM_014116117
- XM_014116396
- XM_014116532
- XM_014116533
- XM_014116755
- XM_014116793
- XM_014117606
- XM_014117607
- XM_014117608
- XM_014117609
- XM_014117610
- XM_014118027
- XM_014118028
- XM_014119347
- XM_014119351
- XM_014119513
- XM_014119805
- XM_014120245
- XM_014120267
- XM_014120275
- XM_014121726
- XM_014121728
- XM_014121733
- XM_014121740
- XM_014121742
- XM_014121754
- XM_014121757
- XM_014122069
- XM_014122150
- XM_014122151
- XM_014122152
- XM_014122154
- XM_014122736
- XM_531667
- XM_531939
- XM_533910
- XM_535151
- XM_539696
- XM_540493
- XM_542141
- XM_547000
- XM_548068
- XM_548883
- XM_843488
- XM_844277
- XM_844550
- XM_844699
- XM_845104
- XM_848173
- XM_863319

microRNA: cfa-miR-34c
